Organism: Danio rerio
Source: Gene Ontology annotations
Aspect: molecular function
Evidence codes: IBA biological aspect of ancestor

Genes annotated directly (2):
- slc25a17 (solute carrier family 25 member 17): enables, IBA
- slc25a17l (solute carrier family 25 member 17-like): enables, IBA

GO term: FAD transmembrane transporter activity
Enables the directed movement of flavin-adenine dinucleotide (FAD) from one side of a membrane to the other. FAD forms the coenzyme of the prosthetic group of various flavoprotein oxidoreductase enzymes, in which it functions as an electron acceptor by being reversibly converted to its reduced form.
Identifier: GO:0015230
Synonyms: flavin adenine dinucleotide transmembrane transporter activity; flavin-adenine dinucleotide transmembrane transporter activity
Parent terms: is a nucleotide transmembrane transporter activity
